Organism: Homo sapiens
Source: Harmonizome dataset HMDB Metabolites of Enzymes
Set type: metabolite
Association: protein-metabolite associations by manual literature curation
Measurement: association by literature curation

Genes (34):
- APOA1 (apolipoprotein A1)
- APOA4 (apolipoprotein A4)
- APOA5 (apolipoprotein A5)
- APOB (apolipoprotein B)
- APOC3 (apolipoprotein C3)
- APOE (apolipoprotein E)
- CD36 (CD36 molecule (CD36 blood group))
- CEL (carboxyl ester lipase)
- CES1 (carboxylesterase 1)
- CETP (cholesteryl ester transfer protein)
- CPT1A (carnitine palmitoyltransferase 1A)
- CPT1B (carnitine palmitoyltransferase 1B)
- CPT2 (carnitine palmitoyltransferase 2)
- DGAT1 (diacylglycerol O-acyltransferase 1)
- DGAT2 (diacylglycerol O-acyltransferase 2)
- LIPA (lipase A, lysosomal acid type)
- LIPC (lipase C, hepatic type)
- LIPE (lipase E, hormone sensitive type)
- LIPF (lipase F, gastric type)
- LIPG (lipase G, endothelial type)
- LPL (lipoprotein lipase)
- MGLL (monoglyceride lipase)
- MOGAT1 (monoacylglycerol O-acyltransferase 1)
- MOGAT2 (monoacylglycerol O-acyltransferase 2)
- MOGAT3 (monoacylglycerol O-acyltransferase 3)
- MTTP (microsomal triglyceride transfer protein)
- P4HB (prolyl 4-hydroxylase subunit beta)
- PLB1 (phospholipase B1)
- PNLIP (pancreatic lipase)
- PNLIPRP1 (pancreatic lipase related protein 1)
- PNLIPRP2 (pancreatic lipase related protein 2 (gene/pseudogene))
- PNPLA3 (patatin like domain 3, 1-acylglycerol-3-phosphate O-acyltransferase)
- PNPLA4 (patatin like domain 4, phospholipase and triacylglycerol lipase)
- SLC27A1 (solute carrier family 27 member 1)

Gene set: TG(22:4(7Z,10Z,13Z,16Z)/18:1(11Z)/22:4(7Z,10Z,13Z,16Z))
Link: http://www.hmdb.ca/metabolites/HMDB54721
